Organism: Saccharomyces cerevisiae S288C
Source: Gene Ontology annotations
Aspect: molecular function
Evidence codes: IBA biological aspect of ancestor; IDA direct assay; IEA electronic annotation; IGI genetic interaction

Genes annotated directly (10):
- AAP1 (arginine/alanine aminopeptidase): enables, IBA
- MAP2 (methionine aminopeptidase): enables, IGI with MAP1 PMID:8618900; IEA
- APE1: enables, IDA PMID:3882418; IBA
- APE4 (aspartyl aminopeptidase): enables, IBA
- FRA1 (aminopeptidase P): enables, IEA
- MAP1 (methionine aminopeptidase MAP1): enables, IDA PMID:2246265; IEA; IBA
- TMA108 (Tma108p): enables, IBA
- ICP55 (aminopeptidase): enables, IEA
- APE2 (metallo-aminopeptidase): enables, IDA PMID:6352682; IBA
- YFR006W (putative Xaa-Pro dipeptidase): enables, IEA

GO term: metalloaminopeptidase activity
Catalysis of the hydrolysis of a single N-terminal amino acid residue from a polypeptide chain by a mechanism in which water acts as a nucleophile, one or two metal ions hold the water molecule in place, and charged amino acid side chains are ligands for the metal ions.
Identifier: GO:0070006
Parent terms: is a aminopeptidase activity; is a metalloexopeptidase activity
